# Vaccinia virus hypothetical protein (gene: C6L)

Organism: Homo sapiens
Source: Enrichr library Virus-Host PPI P-HIPSTer 2020
Set type: human proteins that interact, or are predicted to interact, with a virus or viral protein
Resource: http://phipster.org/

Genes (13):
APP BAG3 GRB2 SRC STAT1 STAT3 UBC YWHAB YWHAE YWHAG YWHAH YWHAQ YWHAZ
